Human hepatitis A virus Hu/Northern Africa/MBB/1978: curated Gene Ontology annotations
Source: UniProt-GOA
Evidence codes: ISS sequence or structural similarity

5'-3' RNA polymerase activity (molecular function, GO:0034062)
- P13901 (Genome polyprotein): enables, ISS

ribonucleoside triphosphate phosphatase activity (molecular function, GO:0017111)
- P13901: enables, ISS

host cell cytoplasm (cellular component, GO:0030430)
- P13901: located in, ISS

host cell cytoplasmic vesicle membrane (cellular component, GO:0044162)
- P13901: located in, ISS

host cell membrane (cellular component, GO:0033644)
- P13901: located in, ISS

host cell mitochondrial outer membrane (cellular component, GO:0044193)
- P13901: located in, ISS
